# CENP-A containing nucleosome

Organism: Rattus norvegicus
Source: Gene Ontology annotations
Aspect: cellular component
Evidence codes: IBA biological aspect of ancestor; ISO sequence orthology

A form of nucleosome located only at the centromere, in which the histone H3 is replaced by the variant form CENP-A (sometimes known as CenH3).

Genes annotated directly (1):
- H3f3al3 (H3.3 histone A like 3): part of, IBA

Genes annotated directly: part of, ISO (39):
- Cenpa (centromere protein A)
- H2ac1 (H2A clustered histone 1)
- H2ac10 (H2A clustered histone 10)
- H2ac12 (H2A clustered histone 12)
- H2ac18 (H2A clustered histone 18)
- H2ac20 (H2A clustered histone 20)
- H2ac21 (H2A clustered histone 21)
- H2ac23 (H2A clustered histone 23)
- H2ac25 (H2A clustered histone 25)
- H2ac4 (H2A clustered histone 4)
- H2aj (H2A.J histone)
- H2ax (H2A.X variant histone)
- H2bc12 (H2B clustered histone 12)
- H2bc12l1 (H2B clustered histone 12 like 1)
- H2bc14 (H2B clustered histone 14)
- H2bc18 (H2B clustered histone 18)
- H2bc21 (H2B clustered histone 21)
- H2bc27 (H2B clustered histone 27)
- H2bc3 (H2B clustered histone 3)
- H2bc6 (H2B clustered histone 6)
- H2bc8 (H2B clustered histone 8)
- H2bcl1 (H2B clustered histone like 1)
- H2bcl2 (H2B clustered histone like 2)
- H4c1 (H4 clustered histone 1)
- H4c14 (H4 clustered histone 14)
- H4c8 (H4 clustered histone 8)
- H4cl1 (histone H4C like 1)
- Hist1h2ac (histone cluster 1 H2A family member C)
- Hist1h2af (histone cluster 1 H2A family member F)
- Hist1h2ah (histone cluster 1 H2A family member H)
- Hist1h2ai (histone cluster 1, H2ai)
- hist1h2ail2 (histone cluster 1, H2ai-like2)
- Hist1h2al1 (histone cluster 1 H2A family like 1)
- Hist1h2an (histone cluster 1, H2an)
- Hist1h2ao (histone cluster 1, H2ao)
- Hist1h2bo (histone cluster 1 H2B family member O)
- Hist1h2bq (histone cluster 1 H2B family member Q)
- Hist2h2aa2 (histone cluster 2 H2A family member A2)
- LOC100910554 (histone H2A type 1-like)

Identifier: GO:0043505
Synonyms: CenH3 containing nucleosome; CENP-S-T-W-X; CNP-T-W-S-X complex
Parent terms: is a nucleosome; part of CENP-A containing chromatin
